microRNA set: MTMR9
Species: Homo sapiens
Database: miEAA, NPInter mature

microRNAs (30):
hsa-miR-1264 hsa-miR-130a-3p hsa-miR-142-3p hsa-miR-148a-3p hsa-miR-148b-3p hsa-miR-181a-3p hsa-miR-181b-5p hsa-miR-181c-3p hsa-miR-181d-5p hsa-miR-202-3p hsa-miR-22-3p hsa-miR-224-3p hsa-miR-23a-3p hsa-miR-23b-3p hsa-miR-23c hsa-miR-3171 hsa-miR-4262 hsa-miR-4325 hsa-miR-466 hsa-miR-522-3p hsa-miR-544a hsa-miR-548k hsa-miR-548n hsa-miR-548x-3p hsa-miR-607
hsa-miR-633 hsa-miR-656-3p hsa-miR-877-3p hsa-miR-936 hsa-miR-941
